Organism: Gallus gallus
Source: Gene Ontology annotations
Aspect: biological process
Evidence codes: IEA electronic annotation

Genes annotated directly (2):
- ADAMTS12 (ADAM metallopeptidase with thrombospondin type 1 motif 12): involved in, IEA
- SEMA4D (semaphorin 4D): involved in, IEA

Further genes annotated to more specific terms (2):
PHOSPHO1, IGF1

GO term: ossification involved in bone maturation
The formation of bone or of a bony substance, or the conversion of fibrous tissue or of cartilage into bone, involved in the progression of the skeleton from its formation to its mature state.
Identifier: GO:0043931
Synonyms: ossification involved in skeletal development
Parent terms: is a ossification; part of bone maturation
Child terms with annotated genes: bone mineralization involved in bone maturation (2)
